Organism: Homo sapiens
Source: Enrichr library GO Biological Process 2026
Set type: genes annotated to a Gene Ontology biological process
Resource: http://www.geneontology.org/

Genes (15):
- CXCR2 (C-X-C motif chemokine receptor 2)
- CTSG (cathepsin G)
- F2RL1 (F2R like trypsin receptor 1)
- IL15 (interleukin 15)
- KMT2E (lysine methyltransferase 2E (inactive))
- ANXA1 (annexin A1)
- FCAR (Fc alpha receptor)
- CXCL6 (C-X-C motif chemokine ligand 6)
- PREX1 (phosphatidylinositol-3,4,5-trisphosphate dependent Rac exchange factor 1)
- PRG3 (proteoglycan 3, pro eosinophil major basic protein 2)
- CXCR1 (C-X-C motif chemokine receptor 1)
- CAMP (cathelicidin antimicrobial peptide)
- PRKCD (protein kinase C delta)
- CXCL8 (C-X-C motif chemokine ligand 8)
- CCL5 (C-C motif chemokine ligand 5)

Gene list: Granulocyte Activation (GO:0036230)
